abnormality of the upper limb
Homo sapiens, Harmonizome dataset GWASdb SNP-Phenotype Associations

An abnormality of the arm. (Human Phenotype Ontology, HP_0002817)

Link: http://jjwanglab.org/gwasdb/gwasdb2/gwasdb2/go_trait/HP:0002817
Set type: phenotype
Association: gene-phenotype associations by manual GWAS curation
Measurement: genetic association by data aggregation from genome-wide association and other genetic association studies

Genes (376):
HLA-DRA, IL23R, STAT4, TSBP1, LPP, ATG16L1, NOTCH4, TNXB, BLTP1, OTUD3, ATXN2, ITGAM, HLA-DPA1, ERBB3, BAG6, TAP2, MCCD1, CARINH, HLA-F-AS1, EHMT2, CLEC16A, HLA-DMB, C2, NAA25, CD58,
NKX2-3, ETS1, CTSH, HLA-DQA2, HLA-DQB2, HLA-DRB4, IL13, EVI5, TAGAP, ZGPAT, CFB, TRAF1, TNFRSF1A, TNFSF14, AHI1, TNPO3, LACC1, BTNL2, PUS10, TNIP1, HLA-DQA1, TNFAIP3, GSDMB, CEP43, MST1,
MMEL1, BACH2, GLIS3, ANKRD55, CD86, SIRPG, IL2RA, HLA-DMA, CCR6, CD69, IFIH1, PRKD2, CYP24A1, METTL1, CDSN, PSORS1C1, POU5F1, CTLA4, CBLB, STAT3, SP140, PTPN2, TNFSF15, TCF19, KIF1B,
SLC30A7, BANK1, RNF5, BRD2, NCOA5, SPRED2, PPT2, CDKAL1, ZMIZ1, STAT2, LOC100506459, ITLN1, JAZF1, ATXN2L, INAVA, HORMAD2, AGAP2, SBNO2, DHX16, ICOSLG, AGER, MALT1, TIMMDC1, CD247, IGF2,
CD6, PHRF1, DKKL1, MAPK1, ZNF767P, SKAP2, ICOS, RNASEL, HLA-DPB1, PXK, PLEK, PVT1, ARHGAP31, CD40, CLECL1, CD226, SPATA2, MPV17L2, MERTK, C6orf15, ADAD1, IL7R, BATF, CIMAP1B, SLC15A2,
UBASH3A, CTNNA3, ZFP90, MLANA, LOC100506047, SLC44A4, IL17REL, MACIR, FAM107A, HLA-F, RPS6KB1, KCNMA1, MANBA, ZBTB46, SOX5, PRRC2A, HSPA1L, WHR1, MGAT5, EPS15L1, SKIC2, HCG22, PRKRA, HACE1, SPEF2,
LOC100294145, NELFE, SAE1, AK5, SUMF1, MSH5, SNHG28, MYNN, TMEM39A, MPHOSPH9, CLSTN2, SYK, KIF21B, GPC5, VAV2, ARHGEF10, PVR, ZNF433, GRB10, TRIM31, KANK1, MUCL3, NDFIP1, ASAP1, CSMD1,
LINC01551, LEKR1, PDZRN4, DNAJB11, RAPGEF5, RELN, RREB1, RPL5, FCRL3, NRXN1, MOG, TRIM2, ALPK2, CHST12, PLCL2, C1GALT1, NLRP11, EGFL6, CARMIL1, SLC24A3, TIAM1, TOGARAM2, TLL1, PCSK5, MET,
YWHAG, AXDND1, OPCML, TG, KPNB1, LOC100506023, NCKAP5, IL12A, GPR75-ASB3, SAMD12, POPDC3, VTI1A, POU2F3, FHIT, DDX39B, HSDL1, IMMP2L, ETV6, CDH18, PCDH7, DYSF, DIPK1A, ELMO1, ERBB4, PHACTR2,
HS6ST3, TRIM10, HDAC9, SDCBP2, NXN, TBC1D4, CLDN14, RNF213, PARD3B, TNKS, SMAD3, EFNA5, APBB1IP, MCTP2, CNDP2, GRM7, DGKQ, DPPA2, PKIA, HEMK1, RBMS3, MAML3, CCHCR1, GATC, CYFIP1,
NKAIN2, ALDH1A2, EVA1A, HSD17B2, CD300A, ZNF423, NSD1, CASK, COL27A1, SLIT3, NPHS2, DENND1A, ERG, TGFBR3, LRRC4C, PSORS1C2, ANKRD26P3, GRIK1, NRG1, GALNT17, CTNND2, STX8, E2F5, MAGEB10, TNP2,
RBFOX1, TRAPPC9, ST6GALNAC3, LOC388210, CACNA2D1, CPVL, MUC22, PTCHD1-AS, CPE, KSR2, ARHGEF12, CADM2, MUC21, SYN3, ZBTB20, CRACD, CPNE4, AACS, RIN2, BABAM2, ARHGEF3, TRIM26, ASB3, APOM, DNAAF4,
A2ML1, PLXNA2, CNTN6, ROBO2, OSBP2, IL6, NCF4, EPHA6, SFSWAP, LOC158435, RPS6KA1, ARHGAP17, PPP3CA, ZFP69, IL7, RAB3B, HNRNPLL, RRP1B, ALK, ARMC9, GFI1, KDM4C, AGBL1, TSPAN16, IRAK2,
GRIK4, GIMAP1-GIMAP5, DSCAML1, NOL10, TENM4, CENPM, AGPAT1, CHODL, RSPO2, NPAS3, C1QB, SUSD3, DOCK2, SORBS2, CADPS2, FBXO32, USP8, HPGDS, DNM3, LRRK1, UNC5B, PTGER3, CTNNA2, ICAM3, PDZD2,
CDH11, TTYH2, IL12RB2, COL25A1, HAPLN1, PAK5, TAFA1, MXD1, HDGFL3, DIAPH1, CYB5B, LOC440600, KLRB1, DSCAM, STK39, LDAH, MSRA, LOC100507258, EIF2AK4, CA13, BDH1, LTBP1, LARGE1, WDFY4, SGCZ,
SLC66A1LP
